# negative regulation of defecation rhythm

Organism: Caenorhabditis elegans
Source: Gene Ontology annotations
Aspect: biological process
Evidence codes: IMP mutant phenotype

Any process that stops, prevents or reduces the frequency, rate or extent of defecation rhythm.

Genes annotated directly (2):
- rig-6 (Contactin rig-6): involved in, IMP PMID:23123963
- dec-7 (Defecation cycle abnormal dec-7): involved in, IMP PMID:37067458

Identifier: GO:2000747
Synonyms: negative regulation of defecation cycle; negative regulation of defecation motor program; negative regulation of DMP
Parent terms: is a negative regulation of defecation; is a regulation of defecation rhythm
Regulates: negatively regulates defecation rhythm
